Organism: Homo sapiens
Source: miEAA, NPInter mature

microRNAs (12):
hsa-miR-374c-5p, hsa-miR-564, hsa-miR-181d-5p, hsa-miR-136-3p, hsa-miR-522-3p, hsa-miR-612, hsa-miR-373-3p, hsa-miR-34b-3p, hsa-miR-137-3p, hsa-miR-655-3p, hsa-miR-185-3p, hsa-miR-224-3p

microRNA set: AHCYL2
